GO term: response to axon injury
Species: Caenorhabditis elegans
Database: Gene Ontology annotations
Description: Any process that results in a change in state or activity of a cell or an organism (in terms of movement, secretion, enzyme production, gene expression, etc.) as a result of an axon injury stimulus.
Identifier: GO:0048678
Parent terms: is a response to wounding
Child terms with annotated genes: axon regeneration (11)
Aspect: biological process
Evidence codes: IDA direct assay; IEA electronic annotation; IMP mutant phenotype

Genes annotated directly (3):
- efa-6 (Exchange factor for Arf-6): involved in, IDA PMID:21943602; IDA PMID:26339988
- hif-1 (Hypoxia-inducible factor 1;PAS domain-containing protein): involved in, IMP PMID:26790951
- tir-1 (ADP-ribosyl cyclase/cyclic ADP-ribose hydrolase;NAD(+) hydrolase tir-1;Sterile alpha and TIR motif-containing protein 1): involved in, IDA PMID:27671644; IMP PMID:34184985; IEA

Further genes annotated to more specific terms (11):
cebp-1, ced-10, dlk-1, fkh-9, mig-10, mkk-4, mlk-1, pmk-3, rhgf-1, svh-1, svh-2
